# brain small vessel disease 6 with leukoencephalopathy

Organism: Xenopus laevis
Source: Alliance of Genome Resources disease annotations
Evidence codes: IEA electronic annotation

A brain small vessel disease characterized by central nervous system manifestations, including migraine, stroke, transient movement disorders, gait disturbance, and progressive cognitive decline that has material basis in heterozygous mutation in the CTSA gene on chromosome 20q13.

Associated genes (1):
- ctsa.L (cathepsin A L homeolog): implicated via orthology, IEA based on CTSA (Hsa)

Identifier: DOID:0061236
Synonyms: brain small vessel disease 6; BSVD6; CARASAL
Parent terms: is a autosomal dominant disease; is a brain small vessel disease
